GO term: t-circle formation
Species: Rattus norvegicus
Database: Gene Ontology annotations
Description: A telomere maintenance process that results in the formation of a telomeric circle, or t-circle. A t-circle is an extrachromosomal duplex or single-stranded circular DNA molecule composed of t-arrays. T-circles are involved in the control of telomere length via alternative-lengthening of telomeres (ALT) pathway and telomere rapid deletion (TRD).
Identifier: GO:0090656
Synonyms: telomeric circle formation
Parent terms: is a formation of extrachromosomal circular DNA; part of telomere maintenance via telomere trimming
Aspect: biological process
Evidence codes: IBA biological aspect of ancestor; IEA electronic annotation; ISO sequence orthology

Genes annotated directly (5):
- Nbn (nibrin): involved in, ISO
- Xrcc3 (X-ray repair cross complementing 3): involved in, IBA; IEA; ISO
- Ercc1 (ERCC excision repair 1, endonuclease non-catalytic subunit): involved in, ISO
- Slx1b (SLX1 homolog B, structure-specific endonuclease subunit): involved in, IEA; ISO
- Slx4 (SLX4 structure-specific endonuclease subunit): involved in, IEA; ISO
